Organism: Aspergillus nidulans FGSC A4
Source: Gene Ontology annotations
Aspect: cellular component
Evidence codes: IBA biological aspect of ancestor; IEA electronic annotation

Genes annotated directly (2):
- epl1: part of, IBA
- esa1: part of, IEA

Further genes annotated to more specific terms (1):
ANIA_01504

GO term: piccolo histone acetyltransferase complex
A heterotrimeric H4/H2A histone acetyltransferase complex with a substrate preference of chromatin over free histones. It contains a subset of the proteins found in the larger NuA4 histone acetyltransferase complex; for example, the S. cerevisiae complex contains Esa1p, Yng2p, and Epl1p.
Identifier: GO:0032777
Parent terms: is a protein-containing complex
Child terms with annotated genes: SAS acetyltransferase complex (1)
